Organism: Mus musculus
Source: miEAA, KEGG mature

microRNAs (114):
- mmu-miR-466b-3p
- mmu-miR-1968-5p
- mmu-miR-30e-5p
- mmu-miR-20a-5p
- mmu-miR-378a-3p
- mmu-miR-93-5p
- mmu-miR-3471
- mmu-miR-148a-3p
- mmu-miR-686
- mmu-miR-466p-3p
- mmu-miR-1960
- mmu-miR-674-5p
- mmu-miR-1195
- mmu-miR-148b-3p
- mmu-miR-466m-5p
- mmu-miR-466n-5p
- mmu-miR-302b-3p
- mmu-miR-466m-3p
- mmu-miR-466c-3p
- mmu-miR-669m-3p
- mmu-miR-5114
- mmu-miR-105
- mmu-miR-1224-5p
- mmu-miR-3089-5p
- mmu-miR-509-5p
- mmu-miR-673-3p
- mmu-miR-181b-5p
- mmu-miR-16-5p
- mmu-miR-23b-3p
- mmu-miR-466h-5p
- mmu-miR-743a-3p
- mmu-miR-20b-5p
- mmu-miR-181a-5p
- mmu-miR-295-3p
- mmu-miR-3110-5p
- mmu-miR-5133
- mmu-miR-493-3p
- mmu-miR-297a-5p
- mmu-miR-328-3p
- mmu-miR-10a-5p
- mmu-miR-5101
- mmu-miR-15a-5p
- mmu-miR-223-3p
- mmu-miR-466l-5p
- mmu-miR-3106-5p
- mmu-miR-466i-5p
- mmu-miR-10b-5p
- mmu-miR-302d-3p
- mmu-miR-712-5p
- mmu-miR-291a-3p
- mmu-miR-181c-5p
- mmu-miR-122-5p
- mmu-miR-23a-3p
- mmu-miR-324-3p
- mmu-miR-669m-5p
- mmu-miR-466e-5p
- mmu-miR-466k
- mmu-miR-504-5p
- mmu-miR-486b-5p
- mmu-miR-3473d
- mmu-miR-467g
- mmu-miR-17-5p
- mmu-miR-1198-5p
- mmu-miR-466e-3p
- mmu-miR-27a-3p
- mmu-miR-297c-5p
- mmu-miR-291a-5p
- mmu-miR-126a-5p
- mmu-miR-511-3p
- mmu-miR-294-3p
- mmu-miR-1187
- mmu-miR-134-5p
- mmu-miR-106a-5p
- mmu-miR-466l-3p
- mmu-miR-297b-3p
- mmu-miR-466p-5p
- mmu-miR-331-5p
- mmu-let-7e-5p
- mmu-miR-466o-3p
- mmu-miR-3475-3p
- mmu-miR-466d-5p
- mmu-miR-21a-5p
- mmu-miR-335-5p
- mmu-miR-3074-1-3p
- mmu-miR-152-3p
- mmu-miR-5125
- mmu-miR-129-5p
- mmu-miR-3969
- mmu-miR-546
- mmu-miR-291b-5p
- mmu-miR-150-5p
- mmu-miR-3058-5p
- mmu-miR-297b-5p
- mmu-miR-106b-5p
- mmu-miR-1194
- mmu-miR-210-3p
- mmu-miR-409-3p
- mmu-miR-181d-5p
- mmu-miR-3473c
- mmu-miR-466a-3p
- mmu-miR-142a-5p
- mmu-miR-466d-3p
- mmu-miR-5098
- mmu-miR-743b-3p
- mmu-miR-1b-5p
- mmu-miR-486a-5p
- mmu-miR-466a-5p
- mmu-miR-466n-3p
- mmu-miR-302a-3p
- mmu-miR-331-3p
- mmu-miR-466j
- mmu-miR-24-3p
- mmu-miR-3077-3p
- mmu-miR-5127

microRNA set: Autoimmune thyroid disease
